cerebral cavernous malformation 3
Rattus norvegicus, Rat Genome Database disease ontology annotations

A cerebral cavernous malformation that has material basis in mutation in the PDCD10 gene on chromosome 3q26.1.

Identifier: DOID:0060671
Synonyms: CCM3; cerebral cavernous malformations 3; PDCD10-related disorder
Parent terms: is a autosomal dominant disease; is a intellectual disability; is a Familial Cerebral Cavernous Malformation; is a Micrognathism
Evidence codes: ISO sequence orthology; ISS sequence or structural similarity

Genes annotated directly (1):
- Pdcd10 (programmed cell death 10): ISO from CTD; ISO from OMIM; ISO from ClinVar PMID:15543491; 6 more | exacerbates, ISO PMID:25122144 | onset, ISO PMID:17041941
